microRNA set: Fat2
Species: Mus musculus
Database: miEAA, miRTarBase mature

microRNAs (2):
- mmu-miR-17-5p
- mmu-miR-362-5p
